Lelystad virus: curated Gene Ontology annotations
Source: UniProt-GOA
Evidence codes: EXP inferred from experiment; IDA direct assay; IPI physical interaction; ISS sequence or structural similarity

RNA endonuclease activity (molecular function, GO:0004521)
- rep (Replicase polyprotein 1ab): enables, IDA PMID:26398903

protein binding (molecular function, GO:0005515)
- GP5 (Glycoprotein 5): enables, IPI with UniProtKB:A0A1S6M251 PMID:29546034; enables, IPI with UniProtKB:A7LCJ3 PMID:20084110; enables, IPI with UniProtKB:J9S2W1 PMID:20084110
- rep: enables, IPI with UniProtKB:A5D9M6 PMID:24901321; enables, IPI with UniProtKB:A0A068CA64 PMID:24901321

host cell cytoplasm (cellular component, GO:0030430)
- P0DJZ9 (Replicase polyprotein 1TF): located in, EXP PMID:23287061; located in, EXP PMID:23043113
- N (Nucleoprotein): located in, EXP PMID:22985629
- rep: located in, IDA PMID:29444948; located in, EXP PMID:29920289; located in, EXP PMID:28648849

host cell endoplasmic reticulum (cellular component, GO:0044165)
- rep: located in, EXP PMID:21799305

host cell nucleus (cellular component, GO:0042025)
- rep: located in, IDA PMID:28235682; located in, IDA PMID:29444948; located in, EXP PMID:23287061
- P0DJZ9: located in, EXP PMID:23287061
- N: located in, EXP PMID:22985629

host cell plasma membrane (cellular component, GO:0020002)
- P0DJZ4 (Structural protein ORF5a): located in, ISS

symbiont-mediated suppression of host JAK-STAT cascade (biological process, GO:0039514)
- rep: involved in, IDA PMID:27881658

symbiont-mediated suppression of host NF-kappaB cascade (biological process, GO:0085034)
- rep: involved in, IDA PMID:27881655; involved in, IDA PMID:25008936; involved in, IDA PMID:29444948

symbiont-mediated suppression of host cytoplasmic pattern recognition receptor signaling pathway via inhibition of MAVS activity (biological process, GO:0039545)
- rep: involved in, IDA PMID:27329948

symbiont-mediated suppression of host mRNA export from nucleus (biological process, GO:0039522)
- rep: involved in, IDA PMID:28235682

symbiont-mediated suppression of host type I interferon-mediated signaling pathway (biological process, GO:0039502)
- rep: involved in, IDA PMID:25008936
